Organism: Mus musculus
Source: miEAA, miRWalk GO mature

microRNAs (4):
- mmu-miR-122-5p
- mmu-miR-15a-5p
- mmu-miR-34b-5p
- mmu-miR-541-5p

microRNA set: GO0070061 fructose binding
